Organism: Mus musculus
Source: Mouse Genome Informatics, Mammalian Phenotype annotations of single-gene genotypes

Genes whose perturbation gives this phenotype (1):
- Pstpip2 (proline-serine-threonine phosphatase-interacting protein 2): Pstpip2<m1Bcs>/Pstpip2<m1Bcs> PMID:22646813

Phenotype: increased hindlimb autopod size
larger than average size of the rear feet
Identifier: MP:0000573
Synonyms: enlarged hind paws; increased hind paw size
Parent terms: is a abnormal hindlimb morphology; is a increased autopod size
